# bone trabecula morphogenesis

Organism: Gallus gallus
Source: Gene Ontology annotations
Aspect: biological process
Evidence codes: IEA electronic annotation

The process of shaping a trabecula in bone. A trabecula is a tissue element in the form of a small beam, strut or rod.

Genes annotated directly (1):
- SEMA4D (semaphorin 4D): involved in, IEA

Further genes annotated to more specific terms (1):
FBN2

Identifier: GO:0061430
Parent terms: is a trabecula morphogenesis
Child terms with annotated genes: bone trabecula formation (1)
